Transcription factor: LHX5 (LIM homeobox 5)
Species: Homo sapiens
Database: ChEA3 tissue library, pancreas
Content: genes co-expressed with the factor in samples of this tissue

Co-expressed genes (300):
NHLH1, NTF3, GAL3ST3, FGFBP3, RFX4, SOX3, UNCX, HES5, POU3F2, LRRC4B, GSX2, NEUROD4, P2RX3, POU3F4, CRB2, RP11-420K10.1, POU3F3, SLX1B, RP11-458I7.1, GNG3, VANGL2, DPYSL5, DUSP13B, TMEM256P1, MAGEB3,
SOX1, HOXD4, PPM1J, NELL1, CELSR2, NCAN, RP11-166N6.1, GUCA1A, DBX1, SEMA5B, HOXD3, RP11-569G9.7, SLC6A5, RP11-83M16.4, RCOR2, TAS2R12P, IGDCC3, RPS3AP43, LY6L, C11orf16, RP11-468N14.4, MCRIP2P2, SALL1, UBE2Q2P4Y, UBE2Q2P5Y,
MRPS21P7, PAX3, FMO4, TUBAP4, CRABP1, MSI1, RP3-407E4.2, TUBB2B, RP11-69I13.1, DDB2, TESMIN, MYL6BP1, NENFP2, FAM181A, OR10A5, AL355480.2, AL121657.4, FAM131B, AC009133.22, IGDCC4, TMEM240, CAMKV, RP11-486A14.1, SOX2, OR7E13P,
TLCD3B, KNG1, GNRH2, DDX3P2, RTL4, CRABP2, RP11-146D12.5, UGT3A2, CR769776.3, AC011225.1, MRPS21P8, RP11-350D17.3, TMA16P2, RP11-305B6.1, CRYGFP, SPAM1, PIP5K1P1, RP11-113C12.4, RP11-767L7.1, SERBP1P4, RP11-144G6.13, MPTX1, BTNL2, RS1, HMGB1P36,
CASKIN1, RP11-552E4.3, JMJD7, CNTFR, RP11-231E6.3, CNTN2, POTED, RPS2P52, UNC93B6, RP11-692N5.2, NDNF, DUXA, NEFL, RPS15AP40, RPS3P6, ITLN2, HERC2P7, RP11-316E14.2, HNRNPA1P44, LLGL1, RP11-3K24.3, AC009336.19, PRB3, MYL12BP2, ZCCHC12,
ARK2C, RP11-719K4.7, CCDC60, AC090774.2, ACSS3, GLYATL2, ALG1L10P, NHLH2, TMEM92, MTND5P23, DBX2, RP11-726G23.12, HHIP, OR4F13P, STMN4, PRKAB2, RPL15P1, RPL13AP, TMEM169, TSBP1, GPC2, RP1-27C22.1, EXTL2, NEUROG1, RP11-16E18.1,
C1orf185, SLC39A2, ZNF764, CCNB1IP1, AP000797.1, CBX3P8, RP11-700P18.2, ADGRB2, RPL12P6, RP11-1O7.1, RP4-575N6.2, CHST13, FBXO2, RAB38, RP11-809H16.3, OR10AE3P, RP11-363H12.1, RP11-815I9.5, RPL13P, RP11-609L23.2, RP11-277B15.1, UBE2I, TPTE2P4, HOXD1, RPL13AP2,
AC096649.1, NACAP5, RP11-474L23.3, GBP6, SCT, SAXO4, CIR1P3, RP11-132G19.3, RPS15AP17, OR7E37P, PCDH19, HSPE1P2, KB-1589B1.4, RP11-227H15.7, RP11-306I1.1, OR7E111P, PROZ, RPS15AP24, RPL11P5, SOX11, MLLT11, DUTP6, H3-5, RPLP1P13, AC136352.2,
EI24P1, RP3-342P20.2, RP11-270L13.1, RP11-112J1.1, RFESDP1, SOX15, RPS8P3, GRPEL2P2, CTD-2410N18.1, EIF4A1P3, RP11-51L5.1, RP11-428G5.1, NACAP7, RP11-366I13.3, PGLYRP4, MED28P8, RP11-1042B17.2, RP11-429A20.2, RP1-144C9.2, RP11-108B14.4, RPL17P40, OR7E14P, MS4A13, HMGB3P1, SAA3P,
IL17C, RP11-151H2.3, EIF4EP3, RP11-69M1.4, RP11-866E20.1, RPS2P1, OR4C1P, CTD-2086L14.1, RPL13P2, RPL12P7, WSB1, RP11-325K19.6, RP5-890O15.3, RP11-746M1.2, ALG1L9P, CTD-2014N11.1, RP11-401F2.2, AC007562.1, TMEFF1, DPPA2, EEF1GP4, RP1-190J20.2, RP11-415I12.1, EFS, TMEM121,
AP000889.2, RP11-793K1.1, COX8C, COX5AP2, TUBB4BP3, LBX1, RPL27AP, RP1-290I10.2, RP11-234N17.1, RP11-1085N6.1, SPTLC1P4, HOXC4, ZIC1, CTD-2140B24.4, FHP1, RP11-730A19.7, RP11-16L9.1, AC234582.2, CALM1P2, RP11-97O12.3, CTNNBIP1, ING1, PNLIPP1, NDST4, AC133551.1,
MRPS34, RP11-983G14.3, CTD-2028E8.1, RPEL1, ZFYVE9P1, IGBP1P1, RP11-401E9.3, RP11-254G11.1, RP11-333A23.2, CTD-2182N23.1, RP11-23E10.4, FRMD8P1, RP11-158I9.1, CTD-2515H24.1, OR7E106P, OR7E43P, RP11-416N13.1, MESP2, DUTP5, C1orf141, ZSCAN10, AP000797.2, AC007389.2, IFITM8P, RP11-113K21.1
